Organism: Homo sapiens
Source: Harmonizome dataset CellMarker Gene-Cell Type Associations
Set type: cell type
Association: gene-cell type associations by data aggregation
Measurement: association by data aggregation

Genes (12):
CD8B, CD8A, TIGIT, CD3E, TNFRSF18, PDCD1, CD4, CTLA4, ICOS, FOXP3, IL2RA, TNFRSF4

Gene set: Regulatory T(Treg) cell_Skin_Human
Regulatory T(Treg) cell cell from Skin tissue from Human (CL_0000815) (CellMarker)
